endolymphatic sac
Danio rerio, Alliance of Genome Resources curated wild-type expression

Pouch at the end of the endolymphatic duct that helps regulates pressure on the inner ear. The endolymphatic sac is separated from the endolymphatic duct by a dynamic lamellar barrier.  The lamellar barrier is composed of long, thin lamellar sheets that form tongue-and-groove structure or interwoven broadly overlapping structures. In adults, the endolymphatic duct and sac are partially encased within the temporal bone such that the distal end of the endolymphatic sac protrudes out of the temporal bone into the cranial cavity .

Identifier: ZFA:0005912
Parent terms: is a anatomical entity; is a portion of tissue; part of inner ear
Aspect: zebrafish anatomy

Genes expressed here (1):
- foxi1 (forkhead box i1): (Hatching:Long-pec, RNA in situ) PMID:29916365
